# Ectodermal Dysplasia-Skin Fragility Syndrome

Organism: Homo sapiens
Source: Rat Genome Database disease ontology annotations
Evidence codes: EXP inferred from experiment; IAGP association of genotype and phenotype

Genes annotated directly (1):
- PKP1 (plakophilin 1): EXP from CTD; IAGP from ClinVar; IAGP from OMIM; 2 more

Identifier: DOID:9006397
Synonyms: EDSFS; EPIDERMOLYSIS BULLOSA SIMPLEX DUE TO PLAKOPHILIN DEFICIENCY; McGrath syndrome; PKP1-RELATED CONDITION
Parent terms: is a ectodermal dysplasia; is a syndrome; is a skin disease
